# vulva squamous cell carcinoma

Organism: Saccharomyces cerevisiae S288C
Source: Alliance of Genome Resources disease annotations
Evidence codes: IEA electronic annotation

A vulva carcinoma and has material basis in squamous cells and is located in the epidermis of the vulvar tissue.

Associated genes (1):
- MIH1 (putative tyrosine protein phosphatase MIH1): marker via orthology, IEA based on CDC25B (Hsa), CDC25C (Hsa); IEA based on CDC25A (Hsa)

Identifier: DOID:2101
Synonyms: squamous cell carcinoma of vulva; vulvar epidermoid carcinoma; vulvar squamous cell carcinoma
Parent terms: is a vulva carcinoma; is a squamous cell carcinoma
